# smooth muscle of lateral prostate

Organism: Mus musculus
Source: Alliance of Genome Resources curated wild-type expression
Aspect: anatomical structure

Genes expressed here (1):
- Acta2 (actin alpha 2, smooth muscle, aorta): (TS28, immunohistochemistry) PMID:21624358; (TS28, immunohistochemistry) PMID:25968320

Identifier: EMAPA:29832
Parent terms: is a prostate gland smooth muscle; part of lateral prostatic interstitium
